# Progenitor cell, Skeletal muscle

Organism: Mus musculus
Source: CellMarker 2.0
Tissue: Skeletal muscle
Condition: normal

Marker genes (4):
- Cd34 (CD34 antigen): experiment (PMID 31809738)
- Gli1 (GLI-Kruppel family member GLI1): experiment (PMID 31809738)
- Pdgfra (platelet derived growth factor receptor, alpha polypeptide): experiment (PMID 31809738)
- Thy1 (thymus cell antigen 1, theta): experiment (PMID 31809738)

Cell Ontology: CL:0011026
Papers: Hic1 Defines Quiescent Mesenchymal Progenitor Subpopulations with Distinct Functions and Fates in Skeletal Muscle Regeneration. Cell stem cell 2019 (PMID 31809738)
